# regulation of macrophage activation

Organism: Mus musculus
Source: miEAA, miRPathDB GO Biological process mature

microRNAs (2):
mmu-miR-568, mmu-miR-1948-3p
